stam
Homo sapiens, Harmonizome dataset GeneRIF Biological Term Annotations

signal transducing adaptor molecule (SH3 domain and ITAM motif) 1. This gene encodes a member of the signal-transducing adaptor molecule family. These proteins mediate downstream signaling of cytokine receptors and also play a role in ER to Golgi trafficking by interacting with the coat protein II complex. The encoded protein also associates with hepatocyte growth factor-regulated substrate to form the endosomal sorting complex required for transport-0 (ESCRT-0), which sorts ubiquitinated membrane proteins to the ESCRT-1 complex for lysosomal degradation. Alternatively spliced transcript variants have been observed for this gene. [provided by RefSeq, Feb 2011] (NCBI Entrez Gene Database, 8027)

Set type: biological term
Association: gene-biological term associations from literature-supported statements describing functions of genes
Measurement: association by literature curation

Genes (7):
- HGS (hepatocyte growth factor-regulated tyrosine kinase substrate)
- STAM2 (signal transducing adaptor molecule 2)
- USP8 (ubiquitin specific peptidase 8)
- STAM (signal transducing adaptor molecule)
- STAMBP (STAM binding protein)
- RIN1 (Ras and Rab interactor 1)
- EGFR (epidermal growth factor receptor)
